mitotic spindle pole
Xenopus tropicalis, Gene Ontology annotations

Either of the ends of a mitotic spindle, a spindle that forms as part of mitosis, where spindle microtubules are organized; usually contains a microtubule organizing center and accessory molecules, spindle microtubules and astral microtubules.

Identifier: GO:0097431
Parent terms: is a spindle pole; part of mitotic spindle
Aspect: cellular component
Evidence codes: IBA biological aspect of ancestor; ISS sequence or structural similarity

Genes annotated directly (4):
- katna1 (katanin p60 (ATPase containing) subunit A 1): located in, ISS
- rae1 (ribonucleic acid export 1): located in, ISS
- mapre1 (microtubule associated protein RP/EB family member 1): is active in, ISS
- bccip (BRCA2 and CDKN1A interacting protein): located in, ISS

Genes annotated directly: is active in, IBA (8):
cdk5rap2, rmdn2, sack1d, numa1, rmdn3, nin, map10, rmdn1
